Plenodomus lingam: curated Gene Ontology annotations
Source: UniProt-GOA
Evidence codes: EXP inferred from experiment; ISS sequence or structural similarity

effector-mediated perturbation of host innate immune response by symbiont (biological process, GO:0140404)
- AvrLm3: involved in, EXP PMID:26592855

mRNA cis splicing, via spliceosome (biological process, GO:0045292)
- CWC2 (Pre-mRNA-splicing factor CWC2): involved in, ISS

positive regulation of RNA splicing (biological process, GO:0033120)
- CWC2: involved in, ISS

positive regulation of cell cycle (biological process, GO:0045787)
- CWC2: involved in, ISS

spliceosomal snRNP assembly (biological process, GO:0000387)
- CWC2: involved in, ISS

FAD binding (molecular function, GO:0071949)
- NIAD (Nitrate reductase [NADPH]): enables, ISS

U6 snRNA binding (molecular function, GO:0017070)
- CWC2: enables, ISS

isocitrate lyase activity (molecular function, GO:0004451)
- ICL1 (Isocitrate lyase): enables, ISS

methylisocitrate lyase activity (molecular function, GO:0046421)
- ICL1: enables, ISS

molybdenum ion binding (molecular function, GO:0030151)
- NIAD: enables, ISS

pre-mRNA binding (molecular function, GO:0036002)
- CWC2: enables, ISS

sterol 3-beta-glucosyltransferase activity (molecular function, GO:0016906)
- ATG26 (Sterol 3-beta-glucosyltransferase): enables, ISS

Prp19 complex (cellular component, GO:0000974)
- CWC2: part of, ISS

cytoplasm (cellular component, GO:0005737)
- ATG26: located in, ISS

glyoxysome (cellular component, GO:0009514)
- ICL1: located in, ISS

phagophore assembly site membrane (cellular component, GO:0034045)
- ATG26: located in, ISS
